Disease: Choroideremia
Species: Mus musculus
Database: Alliance of Genome Resources disease annotations
Description: An X chromosome-linked abnormality characterized by atrophy of the choroid and degeneration of the retinal pigment epithelium causing night blindness.
Identifier: DOID:9821
Synonyms: CHM; choroideremias; progressive choroidal atrophy; progressive tapetochoroidal dystrophies; progressive tapetochoroidal dystrophy; TCD
Parent terms: is a X-linked monogenic disease; is a choroid disease; is a retinal degeneration; is a Hereditary Eye Diseases
Evidence codes: IEA electronic annotation; TAS traceable author statement

Associated genes (2):
- Chm (CHM Rab escort protein): implicated, TAS (Chm<tm1.2Seab>) PMID:16410831; TAS (Chm<tm1.3Seab>) PMID:16410831; TAS (Chm<em1Ynshn>) PMID:41429839; 1 more | implicated via orthology, IEA based on CHM (Hsa), chm (Dre)
- Chml (choroideremia-like): implicated via orthology, IEA based on chm (Dre)

Shown not to apply (1):
- Chm : not implicated, TAS (Chm<tm1Jvdh>) PMID:9175730
